X-linked lissencephaly 1
Drosophila melanogaster, Alliance of Genome Resources disease annotations

A lissencephaly characterized by classic lissencephaly and intellectual disability in males that has material basis in mutation in DCX on chromosome Xq23.

Identifier: DOID:0112239
Synonyms: DCX-RELATED DISORDER; lissencephalies type 1; lissencephaly 1; lissencephaly type 1; lissencephaly type 1 due to doublecortin gene mutation; LISX1
Parent terms: is a lissencephaly; is a X-linked monogenic disease
Evidence codes: IEA electronic annotation

Associated genes (1):
- CG17528 (uncharacterized protein): implicated via orthology, IEA based on DCX (Hsa)
